hsa-miR-4442
Homo sapiens, Enrichr library TargetScan microRNA 2017

Set type: predicted targets of a microRNA
Resource: http://www.targetscan.org/

Genes (429):
MT1A, C2CD2L, VIPR1, HOOK3, NMNAT1, MROH9, DIP2C, RASGRF1, NCS1, SPATA31C2, NEUROD2, TMEM240, RBMS1, UGGT1, CPTP, LZTS3, TMEM201, PDXK, ZNF605, DRD2, HNRNPUL2, SLC11A1, BGN, CC2D1A, PGAP4,
NINJ1, DDX31, TMEM92, RAP1GAP2, TSC1, ANKRD23, FBXL18, IGF1R, TMEM167B, SLC9A2, LCN12, ACP3, ASAP1, OSBPL5, SH3RF1, CD6, BCL3, NANOS1, CYB561, IP6K1, FA2H, MTA2, DLGAP4, SLC35E2A, ATXN3,
ZEB2, MATCAP2, AKAP13, RAX, KDM6B, IRGQ, MCTS1, GNL3L, TSR3, MVB12B, VGLL3, VWA1, RIOK2, EBF1, MARF1, ANAPC2, RIPK1, FBXO46, H2BW1, EHD1, SRPK1, RAP2B, NTSR1, U2AF2, CCDC170,
CHMP7, UCN2, TTPAL, KBTBD11, RAB3IL1, MECP2, CENPB, TMED5, CELF1, SBNO1, PTPN21, TBC1D13, FGR, PCARE, BRME1, RELB, ZNF529, PRR11, BRF1, TRIM58, EEFSEC, PSME4, PDE7B, SERPINB5, TNNI1,
PHLPP1, MAFF, SYNGR1, SKIDA1, IFFO1, HS6ST1, CCDC9B, USP7, HTRA3, NXPE3, FAIM2, DYRK1A, SYPL2, VPS37B, IGLON5, ABHD6, MELTF, FLYWCH1, ZNF562, RPRM, SDC1, RETN, ZPLD1, LSMEM2, MFGE8,
FGFRL1, ITGB1BP1, DDX46, FAM234B, FLRT2, TIMP2, ZNF780B, LYNX1, ZNF787, ABCA13, CDHR3, MACC1, ZNF276, NKTR, SV2B, ARHGEF7, SAMD4A, EHMT1, TIPE3, ADCY1, IBA57, BRD3, PRICKLE1, CLOCK, ROBO2,
TANC2, KAZN, MVB12A, RNF216, NATD1, CDR1, TOR4A, PPP1R3B, FANCA, TFAP2B, PSD, RMI2, PACC1, DLG4, CMTM4, MROH6, MAGI2, ATP1A2, BRMS1, CDH24, ADORA1, PIM3, DYNC1LI2, WHAMM, FASN,
ATOH7, GABRA4, CAMKK1, TSPAN14, PHETA1, MGRN1, BCDIN3D, PRDM12, PPARD, GPD1, PITPNA, EEF2, SIK1, GNA12, STX16, CXCL9, P2RY6, CELSR2, PGAP6, GM2A, KIAA0930, ARC, TBCC, EEIG1, ZBED1,
TPPP, BAIAP2, CDC40, PROSER1, TWF2, SPNS2, LLGL1, IL15RA, FAM53B, H2BC21, DUSP15, ARHGEF28, PPME1, HPS4, IQSEC2, TICAM1, IRX3, STAMBP, GYS1, CREM, MIER2, TTC22, SLC35E2B, JARID2, REEP6,
DUSP16, ABLIM1, NPTX1, TGM3, AMH, ADAMTS16, CHMP6, ECE1, GIGYF1, TRAF7, TEAD1, GPAA1, PDGFA, SYNGR3, MNT, SPECC1L, CACNA1B, IFFO2, TBX3, PCBP2, SLIT1, PLCB2, P2RX5, TEPSIN, UBE2F,
RCOR2, KBTBD12, SOX8, SETBP1, ATPAF2, SLC25A15, ADCY9, RAVER1, SLC7A1, ZBTB46, CACNG8, BARHL1, PRIMA1, AJAP1, LYL1, COL5A3, GLI4, TYW1B, FOXK1, UBR7, PGP, ZNF530, DLX1, ACSL4, ADNP2,
LGI2, SMARCA5, RFWD3, C20orf203, ZNF541, AKAP17A, SYNJ2, UNC5C, CBS, HMOX1, NETO1, OLFML2A, UBE2O, TERT, NFIC, LRRC2, EFNB2, ACVR2B, ANKRD45, SMPD3, MEMO1, CACFD1, PAN2, REXO1L1P, BICRA,
CATSPER1, CDC14B, CCL16, CD2BP2, TSTD2, SLC35D1, PFKFB4, DRAXIN, NEURL4, SCD, CSNK1A1, MAP2K7, ING5, SCRT1, ARMC5, SLC38A1, B4GALT7, CIMAP1C, CYP7A1, GID4, EFNA5, KIF26A, RIMKLB, TFG, PHOSPHO1,
ZNF331, PRDM15, PDE1B, PLXNA1, CLDN19, NPAS3, SPSB3, C1orf21, THUMPD3, CLPTM1L, ZFR2, TULP1, SZT2, OGN, GPIHBP1, OGT, C2orf68, ADD1, LINC01465, IGSF9B, VIT, DFFA, ZNF704, MPND, LIPA,
LDLR, TCF3, PRPH, CD300E, PTPRE, PLCB3, TRIM67, ATP6V0D1, GRM6, FUS, UQCC3, PDZD4, VEGFA, CACNG4, TAS1R1, TMEM250, SPO11, USP30, ADCYAP1R1, PRDM10, RBBP9, DUSP8, PRLHR, EIF4EBP2, XRN1,
CBFA2T2, H2BW2, DHX33, IGF2, KIF5C, PTAFR, C1QTNF8, UBE2J2, PITPNM3, CTIF, MFRP, CDCP1, EXTL3, NSD2, IL6R, ANP32A, HGS, SP8, PGRMC2, TMEM127, ASB13, RPTOR, KIF21B, CACNG2, FSTL3,
SLC17A9, OSBP, SHISA9, N4BP1, NFIX, AURKA, DNAL1, TEAD3, JDP2, AGPAT2, MTG1, CD244, GARNL3, TRAF3, INPPL1, MYL6B, CLMB, DNAAF5, GIT1, HAO2, KDM7A, VWCE, PELI2, GCH1, C1orf198,
RANBP10, FHL1, TFCP2L1, GOPC
